Compounds and their targets, Probes & Drugs
Organism: Homo sapiens

PD235161: REP (covalent; biochemical pActivity 8.02)
PD234995: REP (covalent; biochemical pActivity 8.04; cellular pActivity 7.4)
MP13: REP (covalent; biochemical pActivity 8.07)
PD234968: REP (covalent; biochemical pActivity 8.08; cellular pActivity 8.08)
compound 15g {PMID: 34242027]: REP (covalent; biochemical pActivity 8.19)
PD234941: REP (covalent; biochemical pActivity 8.28; cellular pActivity 8.28)
PD235164: REP (covalent; biochemical pActivity 8.32)
PD234952: REP (covalent; biochemical pActivity 8.32; cellular pActivity 8.32)
PD224724: REP (covalent; biochemical pActivity 8.4)
PD235149: REP (covalent; biochemical pActivity 8.75)
compound 6 [WO2022133588]: REP (covalent; biochemical pActivity 9.0); CTSS (biochemical pActivity 6.94); CTSB (biochemical pActivity 6.33)
PD225009: REP (covalent; biochemical pActivity 9.77)
GC-373: REP (inhibitor; biochemical pActivity 5.3); 1A (inhibitor)
Remdesivir: REP (inhibitor; biochemical pActivity 5.96; cellular pActivity 5.9); L (inhibitor; drug target)
lufotrelvir: REP (inhibitor; cellular pActivity 6.76)
PD005882: REP (inhibitor; covalent)
PD005964: REP (inhibitor; covalent)
RUPINTRIVIR: REP (inhibitor; covalent)
PD020333: REP (inhibitor; covalent)
PD132570: REP (inhibitor; covalent)
PD132901: REP (inhibitor; covalent)
PD137856: REP (inhibitor; covalent)
PD193291: REP (inhibitor; covalent)
PD193292: REP (inhibitor; covalent)
PD193293: REP (inhibitor; covalent)
PD193299: REP (inhibitor; covalent)
PD193300: REP (inhibitor; covalent)
PD193303: REP (inhibitor; covalent)
PD193304: REP (inhibitor; covalent)
PD193305: REP (inhibitor; covalent)
PD193306: REP (inhibitor; covalent)
PD193307: REP (inhibitor; covalent)
PD193308: REP (inhibitor; covalent)
PD193399: REP (inhibitor; covalent)
PD193401: REP (inhibitor; covalent)
PD193402: REP (inhibitor; covalent)
PD193403: REP (inhibitor; covalent)
PD193404: REP (inhibitor; covalent)
PD193406: REP (inhibitor; covalent)
PD193409: REP (inhibitor; covalent)
